Carollia brevicauda: curated Gene Ontology annotations
Source: UniProt-GOA
Evidence codes: ISS sequence or structural similarity

mitochondrial inner membrane (cellular component, GO:0005743)
- MT-CYB (Cytochrome b): located in, ISS
